Disease: immunodeficiency 88
Species: Danio rerio
Database: Alliance of Genome Resources disease annotations
Description: A primary immunodeficiency disease that is characterized by the development of disseminated mycobacterial disease following vaccination with BCG and that has material basis in homozygous mutation in the TBX21 gene on chromosome 17q21.
Identifier: DOID:0061058
Synonyms: IMD88; immunodeficiency 88, mycobacteriosis, autosomal recessive
Parent terms: is a autosomal recessive disease; is a primary immunodeficiency disease; is a Mycobacterium Infections
Evidence codes: IEA electronic annotation

Associated genes (1):
- tbx21 (T-box transcription factor 21): implicated via orthology, IEA based on TBX21 (Hsa)
